# ACTH-independent macronodular adrenal hyperplasia 2

Organism: Caenorhabditis elegans
Source: Alliance of Genome Resources disease annotations
Evidence codes: IEA electronic annotation

An ACTH-independent macronodular adrenal hyperplasia that has material basis in a combination of autosomal dominant and second hit somatic mutation in the ARMC5 gene on chromosome 16p11.2.

Associated genes (1):
- T28F4.4 (Inverted formin-2;PUM-HD domain-containing protein): implicated via orthology, IEA based on ARMC5 (Hsa)

Identifier: DOID:0111624
Synonyms: AIMAH2; macronodular adrenal hyperplasia 2; primary macronodular adrenal hyperplasia
Parent terms: is a ACTH-independent macronodular adrenal hyperplasia; is a Cushing Syndrome
